microRNA set: PLXNB1
Species: Homo sapiens
Database: miEAA, NPInter mature

microRNAs (6):
- hsa-miR-597-5p
- hsa-miR-296-3p
- hsa-miR-939-5p
- hsa-miR-491-3p
- hsa-miR-4266
- hsa-miR-1225-3p
